# oxidative demethylation

Organism: Homo sapiens
Source: Harmonizome dataset GO Biological Process Annotations 2015
Set type: biological process

The process of removing one or more methyl groups from a molecule, involving the oxidation (i.e. electron loss) of one or more atoms in the substrate. (Gene Ontology, GO_0070989)

Genes (15):
- ALKBH5 (alkB homolog 5, RNA demethylase)
- CYP2C8 (cytochrome P450 family 2 subfamily C member 8)
- TET2 (tet methylcytosine dioxygenase 2)
- ALKBH3 (alkB homolog 3, alpha-ketoglutarate dependent dioxygenase)
- ALKBH1 (alkB homolog 1, histone H2A dioxygenase)
- CYP2C9 (cytochrome P450 family 2 subfamily C member 9)
- CYP2D6 (cytochrome P450 family 2 subfamily D member 6 (gene/pseudogene))
- FTO (FTO alpha-ketoglutarate dependent dioxygenase)
- CYP3A4 (cytochrome P450 family 3 subfamily A member 4)
- ALKBH2 (alkB homolog 2, alpha-ketoglutarate dependent dioxygenase)
- TET1 (tet methylcytosine dioxygenase 1)
- TET3 (tet methylcytosine dioxygenase 3)
- CYP3A5 (cytochrome P450 family 3 subfamily A member 5)
- CYP1A2 (cytochrome P450 family 1 subfamily A member 2)
- TDG (thymine DNA glycosylase)

Link: http://amigo.geneontology.org/amigo/term/GO:0070989
